# haptoglobin-hemoglobin complex

Organism: Canis lupus familiaris
Source: Gene Ontology annotations
Aspect: cellular component
Evidence codes: IBA biological aspect of ancestor; IEA electronic annotation

A protein complex formed by the stable binding of a haptoglobin to hemoglobin.

Genes annotated directly (2):
- HBQ1 (hemoglobin subunit theta 1): part of, IEA
- A0A8I3P9J1: part of, IBA

Genes annotated directly: part of, IBA; IEA (6):
- HBA
- HBB
- HBM (hemoglobin subunit mu)
- LOC100855634 (hemoglobin subunit zeta-like)
- LOC485255 (hemoglobin subunit epsilon-2)
- LOC609402 (hemoglobin subunit beta-like)

Identifier: GO:0031838
Parent terms: is a protein-containing complex
